# gga-miR-1668-3p

Organism: Gallus gallus
Source: miRDB v6.0
Method: targets predicted by MirTarget, scored from 50 to 100; a score above 80 is most likely real

Predicted targets, score 80 to 90 (75):
MC3R, DPYD, BORCS5, HIKESHI, RFT1, PLEKHD1, SRSF3, BST1, PLAGL2, ABL2, SOUL, DIRAS2, GINS3, ARL10, SLC25A37, POLE4, COL8A1, ZDHHC12, VPS54, RIT2, GPR19, ELP6, CAPN1, FLT3, CDRT1,
BBS5, DFFA, TACR3, POPDC3, CAMK1D, ADAMTS6, HOMER1, CAT, RBM15, DIO2, UBTD2, IQSEC1, KCNJ5, FRK, GPR12, RASD2, GDNF, SERP1, GALNT15, CMC4, NR6A1, SDK1, HHEX, ARK2N, CCDC80,
COMMD10, HECTD1, SLC24A3, RPTOR, PSKH1, HECW2, CCDC166, MALSU1, TP53INP1, HSBP1, GLP2R, ARSJ, TUBE1, ADPGK, ANGPT4, PDZRN4, TMEM229B, B3GNT4, CPSF6, ADCY1, SLITRK6, SACK1B, JADE2, TAPT1, KCNQ2

Predicted targets, score 90 to 100 (36):
- ADAMTS5 (ADAM metallopeptidase with thrombospondin type 1 motif 5)
- ALDH9A1 (aldehyde dehydrogenase 9 family member A1)
- ANKLE2 (ankyrin repeat and LEM domain containing 2)
- ATAD2 (ATPase family, AAA domain containing 2)
- BAIAP2L1 (BAI1 associated protein 2 like 1)
- BEND2 (BEN domain containing 2)
- BEND4 (BEN domain containing 4)
- CAND2 (cullin associated and neddylation dissociated 2 (putative))
- CCDC173 (coiled-coil domain containing 173)
- CMYA5 (cardiomyopathy associated 5)
- DDHD2 (DDHD domain containing 2)
- GPR135 (G protein-coupled receptor 135)
- GPR146 (G protein-coupled receptor 146)
- GUCY1A2 (guanylate cyclase 1 soluble subunit alpha 2)
- HEY2 (hes related family bHLH transcription factor with YRPW motif 2)
- KLF12 (Kruppel-like factor 12)
- KRIT1 (KRIT1, ankyrin repeat containing)
- LYPD6 (LY6/PLAUR domain containing 6)
- MMP27 (matrix metallopeptidase 1)
- NFASC (neurofascin)
- NFS1 (NFS1, cysteine desulfurase)
- PCDH9 (protocadherin 9)
- PRKDC (protein kinase, DNA-activated, catalytic polypeptide)
- PTGS1 (prostaglandin-endoperoxide synthase 1 (prostaglandin G/H synthase and cyclooxygenase))
- RAD51B (RAD51 paralog B)
- RWDD1 (RWD domain containing 1)
- SCAMP1 (secretory carrier membrane protein 1)
- SERPINB6 (serpin peptidase inhibitor, clade B (ovalbumin), member 6)
- SGCB (sarcoglycan beta)
- SMARCE1 (SWI/SNF related, matrix associated, actin dependent regulator of chromatin, subfamily e, member 1)
- SSR1 (signal sequence receptor subunit 1)
- SYT9 (synaptotagmin IX)
- UHRF2 (ubiquitin like with PHD and ring finger domains 2)
- UNC5D (unc-5 netrin receptor D)
- YWHAE (tyrosine 3-monooxygenase/tryptophan 5-monooxygenase activation protein epsilon)
- ZBTB20 (zinc finger and BTB domain containing 20)

Transcript models since retired from RefSeq, score 80 or more (79):
XM_015287588, XM_004935493, XM_004939910, XM_419584, XM_015287608, XM_015298910, XM_015298911, XM_015282891, XM_015282887, XM_015296458, XM_015287333, XM_015300937, XM_015283334, XM_015294155, XM_015282885, XM_015298907, XM_004947100, XM_015279578, XM_015297420, XM_015287334, XM_015296637, XM_015280842, XM_015300050, XM_015285439, XM_015282890,
XM_418290, XM_015293332, XM_015282892, XM_015282881, XM_015282882, XM_015292070, XM_015282170, NM_001012585, XM_004947102, XM_015289489, XM_015283324, XM_015283089, XM_003641130, XM_015296639, XM_004935494, XM_015290743, XM_015296635, XM_417326, XM_015298909, XM_015282889, XM_015285253, XM_004949251, XM_015282883, XM_421181, XM_004947099,
XM_015297488, XM_015283320, XM_015298912, XM_015280621, XM_015292274, XM_015289871, XM_015285438, XM_015287696, XM_015282886, XM_004940143, XM_015285251, XM_015285252, XM_015281763, XM_015300049, XM_015289870, XM_015298905, XM_015298908, XM_015282888, XM_015287331, XM_015294156, XM_015298904, XM_015280837, XM_004939911, XM_015296636, XM_015291385,
XM_015287325, XM_015287332, XM_015297491, XM_015282884
